Set: KYSE180 OESOPHAGUS TenPx23
Species: Homo sapiens
Database: Enrichr library CCLE Proteomics 2020
Set type: proteins with high abundance in a cell line or tissue by mass spectrometry
Resource: https://portals.broadinstitute.org/ccle

Genes (845):
PALM, MRPL10, NDUFS1, BRD10, MRPL39, TEAD3, ADAM17, NEDD1, PCDHB5, MRPS6, MRPS25, FAM193A, RBBP8, ZNF668, LCOR, SACK1F, PLD3, NLGN2, DNER, KNL1, WDHD1, RBM41, SUDS3, ZNF639, PRRC2B,
PELI3, DSG3, MED25, COBLL1, EFEMP1, TFAP4, MTA2, MRPL49, ZNF106, SELP, HGFAC, ZNF548, GJA1, SNAI2, EPN3, PCDHGB2, ELL, NGDN, IGF1R, PTGES2, PIAS4, FUBP3, RCOR3, ZCRB1, NUP35,
MDGA1, ANAPC7, MIS12, SETX, CEP68, ARHGEF5, ADD1, TAF1, GNG7, CAMSAP3, LGALS8, HHEX, FAM185A, PPIL2, PTBP1, CDC73, SFMBT2, TEAD2, ZNF318, ZNF644, GNB2, SDAD1, BCL11A, CCDC8, TAL1,
ZNF12, EAPP, TEDC2, POLR2D, L2HGDH, AKR1C2, WLS, ZNF770, EXOSC10, NDUFS3, NUP153, ASH1L, MED13, NAIF1, UQCC6, MRPS26, ELK4, LMLN, LRP4, CDC27, CDCA8, FGFR2, PWP1, OPA1, RECQL5,
PPP2R5C, SLC7A8, BCL2L2, RPRD2, BDH1, BRMS1L, FAM204A, MS4A1, RANBP2, BRD4, KDM4A, UBXN8, MRPL53, GFM1, GMEB2, N4BP2, BRD3, MRPL45, CCAR1, PDP1, EXPH5, ARG2, ADAR, MRPL11, FER1L4,
DARS2, PPP4R2, NUP42, DLG2, PHF20, EXOSC1, TAF8, HIVEP1, GLA, MRPL24, CACTIN, NUP43, PPFIA2, MRPL37, NPAT, DHRS1, GTF3C3, GLYR1, TIMM23, GEN1, PHF12, TIMM17A, ZBTB11, GTF2IRD1, EXOSC4,
LMNB2, SRCAP, ACADSB, ZFP64, CCDC66, ANKRD11, AMFR, SLC29A2, USP10, GNB3, H1-3, ANAPC11, ASXL3, NDUFC1, MATR3, TRMO, OGT, TMEM184C, TYSND1, WIZ, APC, ZBTB14, ATP1B3, SH3BGR, GID8,
ERH, PPP1CA, QRSL1, TOMM6, PRDM15, MTDH, HOXC8, MRPL57, PHC3, WDR33, MED13L, MYPOP, MCCC1, DIPK2A, FLYWCH1, MT-ND3, ERCC6, RNF168, DDX20, FAM161A, NFS1, HCFC2, PRR14, NIPSNAP2, CDCA7L,
JADE1, EDARADD, MRPL44, CREBBP, TMEM132A, HNRNPH2, UNG, HSD17B8, KTN1, ADNP, SLC7A5, PPP4R3A, NDUFB1, TAF13, TENT4B, SACK1B, ATAD5, ABHD4, MEIS2, GOLGB1, PPFIA1, CPSF7, KLRG2, SPTAN1, COIL,
ERCC5, EDC4, PMF1, SIRT6, IL13RA1, ATP5ME, CEP152, CT45A5, STARD9, SETDB1, FXR1, KCTD20, ZNF114, POM121C, RET, C14orf93, KAT6A, NADK2, ATF7IP, SAP30L, MBD4, MED22, CHAMP1, FNBP4, MAGEA4,
TOPORS, GNG10, KAT2B, WDR5, SETD2, CX3CL1, NECTIN1, NUP58, GLRX5, KMT2E, PALB2, PTPRU, SMC3, DUSP11, AMER1, APOA4, YEATS2, TTN, HSPA1L, ZFC3H1, HSPA2, RALGAPA2, RETN, ZNF688, ZNF451,
TIMM22, PPP6R3, GPRASP2, MKI67, FEM1A, PPRC1, ESRP1, NKTR, ZBTB5, KIF14, AKAP6, GOLGA4, RFX7, MCPH1, ZBTB38, TAF4, MRPL12, MTA1, TPR, PPP1R3G, MPPED2, NUDT21, PPT1, GTF3C1, WNT5A,
FRMPD3, MRPL52, MRPL18, EP400, PYCR2, VEZT, PCDHGA11, TBL1XR1, SDR39U1, TP63, C5orf15, L3MBTL2, DCLRE1B, TOMM5, SLC5A3, MRPL32, BCAS2, CBX2, RLBP1, EGFR, GOLGA2, BANF1, QSER1, RMND5A, FZD6,
WDR83, FBXO11, CENPT, GTF2I, GID4, ATF6, DDR1, ACTR6, ICE2, COL26A1, ANKRD12, LMNB1, NUDT8, KDM2A, PEX7, EXOC3L2, TRIT1, THAP11, BRDT, SFXN4, NDUFA6, CASZ1, POM121, PHF3, ZKSCAN8,
ZBTB9, MARK3, TARDBP, NACAD, DNMT3A, LRIG2, POLR2G, KHNYN, MGA, ZMYND19, TMCC1, TP53BP1, KRT17, C1orf35, AATF, HDAC3, RNF40, JAG2, BANP, JADE2, PATZ1, TADA1, HMGXB3, IGSF3, ATP5F1A,
KIDINS220, PTGFRN, TCP11L2, ESPN, NCAPH2, ZBTB2, C1D, ZSCAN31, HOMEZ, PCGF5, RIOX1, MRPL43, NCBP3, RLF, MIS18BP1, SF3B5, TASOR, DBT, APC2, PPP4C, AASDH, LDLRAD3, SETD1A, CBY1, NOP9,
RNF20, BAHD1, ERVMER34-1, MBIP, PLXNA4, ECI1, PNN, SPIN2B, SIN3B, SON, TTF1, EPDR1, NIPBL, RBM4B, PRTN3, MRPS22, PPFIBP1, AKR1B10, CDK5RAP1, HOXC10, PELP1, NSL1, CIZ1, REEP2, CLDN7,
TRHDE, TCTN1, TAF6, MTERF3, L1RE1, RBM4, DHODH, IGHMBP2, PMPCA, B4GALT3, HNRNPC, MOSPD3, COL4A6, KDM5A, TIAL1, NONO, STX17, SLITRK6, NDUFAF1, LRRCC1, KCNB1, GTF3C2, ZFHX3, FOXN3, ATF6B,
MRPS7, ALG10, TIMM9, NDUFB3, PRDM11, MFN1, RLIM, MRPL9, ZNF462, BAZ1A, SPOUT1, CCDC138, DIDO1, PCGF6, WDR82, PALM2AKAP2, NDUFAF8, MTBP, PLXNA1, TAF5, ZBTB4, SF3A1, ACAD10, PDGFRA, SLC25A10,
ZFX, SENP7, TAF3, TUBGCP6, AHCTF1, ELF2, FYRD1, GCSH, ATP5PO, MRPS17, EHMT1, CDH13, SLC41A3, PRPF19, NAA16, TM9SF1, TCERG1, NFRKB, ATF7IP2, C16orf54, ACTL6A, FZD1, LRFN4, KCTD1, DSC2,
PACSIN3, DTNA, PRSS12, LRTM3, NDUFV1, MRPL17, ORC1, ANK3, RHOD, JPH1, ZNF362, ZBTB1, MRPS35, PUF60, BPTF, NPR1, COX7B, NUP214, PCDHB8, ZFPL1, TET2, WNT7A, THSD4, DSN1, STRBP,
ABCC5, KLHL26, CTSV, RCE1, PLXNB2, ALKBH7, CTBP2, CNTN1, PPP1CC, TNRC18, FREM2, ABRAXAS1, MIX23, ASPM, ATP5F1B, COQ9, BCAN, MRPS16, SLX4IP, SARS2, NOTCH1, MED7, WWP2, ECT2, LRRC75A,
MAD1L1, CTDSPL2, GATAD1, ZMYM1, B3GALNT2, PCDH10, FAM162A, OBSCN, EPB41L1, NDUFA10, ZNF638, ESCO1, KMT2A, GPX2, POLR2E, TP73, PKP1, EPCAM, C16orf86, RBM45, TINF2, RBM14, PHC1, WDR76, PMF1-BGLAP,
PCDHB14, NEK2, GON4L, RBM23, ANAPC10, DHRS4L1, HPD, RBBP7, CSTF2T, PLRG1, SPTBN2, ARID5B, TRIM33, PAX1, PRDM2, PHLDA3, SS18L2, ATP7A, RUVBL1, F11R, TRIM24, UBR5, GFI1B, BCHE, SOX3,
HELZ, PERP, PHF20L1, PCCB, PRSS21, CWF19L2, LRWD1, ISY1, PHLDB3, CHCHD6, PHF2, EHMT2, SENP6, MRPS24, CCDC71, BCL11B, MED20, PIGH, AEBP2, TCOF1, CDK13, TRIM41, PARD3, AOAH, GEMIN2,
DYNLL1, FBXO45, TRIM56, UGGT2, BRD1, ECSIT, RFC1, ZFR, RSBN1, MAU2, DLX2, EIF3F, ITGA2, HSPA1A, KIF7, NDUFAF7, CDT1, CENPK, MED6, YPEL5, MMP16, SGPP1, KMT5C, PRDM10, PATJ,
CELF1, GBP6, SF3B6, PTPRZ1, NUP37, ZDBF2, PMPCB, PUS3, ZBTB44, P2RX7, TACO1, ZNF148, BRIP1, SFMBT1, RTN4IP1, CHERP, RING1, H1-1, ZSCAN21, DRC10, NDUFB4, RAD21, ADGRL1, ATAD2B, CDKAL1,
RBM12B, RAD54L2, HNRNPA2B1, CDCA7, LRR1, SAPCD2, RNPC3, NSD1, DENND11, ARID4A, KDF1, PRELID3B, NCOR1, CPT1A, NR2F6, TRMT10C, PSG3, TRIM4, PIAS3, PWWP2A, ATRX, MRPS10, ZNF653, PIBF1, GCLC,
ZNF174, ARAP3, HSPA6, TEF, HDHD5, TRPC4AP, ERAL1, ALDH3A1, NUBPL, BCAM, ZBTB21, CCDC77, CEP192, SLC16A6, TYRO3, KCTD17, KNG1, PTPRF, TOPBP1, SREK1, CACUL1, ADH7, POLR2C, ZMYM2, ZNF280C,
INO80D, SUPT7L, ERBB4, CPSF2, SLC3A2, SNRPD3, NDUFB10, CUX1, PCGF2, CHD6, PBRM1, JMJD8, MYO7B, GLI3, SART1, LSR, MRPL38, COX16, MAGEA3, CHD8, SOX2, MALSU1, RANGAP1, EXOSC5, CSTF1,
ALDH5A1, RFX1, OXA1L, GOLGA1, TASOR2, MRPL13, TRUB2, TMEM41A, ZBTB43, CNTROB, RTEL1, CDC5L, NBPF1, MRPS28, HOXB4, C2, SINHCAF, SMC1A, USE1, C1RL, MED30, KIF13A, MMP13, MAGEC1, KRT3,
CDK5RAP2, C11orf52, FGFR1, TMEM141, SCYL3, NRAS, ALX1, SAGE1, MMP3, GOT2, ESRP2, SEMA4D, CLDN11, SNRPG, ZNF418, NUP54, MED31, TCHH, POLDIP2, OSBPL11, PRR12, DGLUCY, FBXO38, GOPC, MEGF9,
LGMN, ADD2, ZNF326, HMGXB4, PTPRS, PAEP, GCAT, FBXO28, ESRRA, TERF2, GCDH, TGFBRAP1, ATP12A, SMURF1, EXOSC2, KMT5B, TRMT61B, NFE2L2, TAF1B, REST, GTF3C4, SOX7, FAM199X, TBL1X, SYNE2,
TRIP11, CCDC141, KAT7, CCNK, ZNHIT1, SPOP, CEP63, C18ORF21, PABPN1, FAM50B, SIN3A, TSPYL5, HERPUD2, LAMB3, DSG2, BPIFB2, INTS3, RMP64, DESI2, TCTN2
